# abnormal blood ph regulation

Organism: Mus musculus (genes given as human orthologs)
Source: Harmonizome dataset MPO Gene-Phenotype Associations
Set type: phenotype
Association: gene-phenotype associations from phenotyping studies of knockout mice
Measurement: association by various assays depending on phenotype

anomaly in the function of the buffer systems of the blood in combination with the respiratory and renal systems that control the relative acidity or alkalinity of the blood, as measured by the concentration of the hydrogen ion (Mammalian Phenotype Ontology, MP_0003027)

Genes (8):
- EDN2 (endothelin 2)
- MMUT (methylmalonyl-CoA mutase)
- RYR1 (ryanodine receptor 1)
- SLC26A7 (solute carrier family 26 member 7)
- SLC4A1 (solute carrier family 4 member 1 (Diego blood group))
- SLC4A4 (solute carrier family 4 member 4)
- SLC9A3 (solute carrier family 9 member A3)
- SOD2 (superoxide dismutase 2)

Link: http://www.informatics.jax.org/searches/Phat.cgi?id=MP:0003027
